# ventral spinal nerve

Organism: Danio rerio
Source: Alliance of Genome Resources curated wild-type expression
Aspect: zebrafish anatomy

Ventral spinal nerve branch that projects to the ventral myotome. The axon of the CaP primary motoneuron extends in this branch.

Genes expressed here (1):
- kita (KIT proto-oncogene, receptor tyrosine kinase a): (Hatching:Pec-fin, immunohistochemistry) PMID:25490391

Identifier: ZFA:0005665
Synonyms: ventral nerve
Parent terms: is a spinal nerve
